Set: Disorganized Thinking
Species: Homo sapiens
Database: Harmonizome dataset DisGeNET Gene-Disease Associations
Link: https://www.disgenet.org/browser/0/1/0/C1855263
Set type: disease
Association: gene-disease associations curated from genetic association studies
Measurement: genetic association by data aggregation from genome-wide association and other genetic association studies

Genes (8):
S100B, CALM3, CALM1, IFNG, CAMKMT, TNF, KRIT1, CALM2
